# CD8+ T cell, Spleen

Organism: Homo sapiens
Source: CellMarker 2.0
Tissue: Spleen
Condition: normal

Marker genes (11):
- CD3D (CD3 delta subunit of T-cell receptor complex): experiment (PMID 34872616)
- CD3E (CD3 epsilon subunit of T-cell receptor complex): experiment (PMID 31892341, 34872616)
- CD4 (CD4 molecule): experiment (PMID 31892341)
- CD8A (CD8 subunit alpha): experiment (PMID 31892341, 34872616)
- CD8B (CD8 subunit beta): experiment (PMID 34872616)
- IL32 (interleukin 32): experiment (PMID 34872616)
- IL7R (interleukin 7 receptor): experiment (PMID 34872616)
- KLRD1 (killer cell lectin like receptor D1): experiment (PMID 34872616)
- TRAC (T cell receptor alpha constant): experiment (PMID 34872616)
- TRDC (T cell receptor delta constant): experiment (PMID 34872616)
- TRGC2 (T cell receptor gamma constant 2): experiment (PMID 34872616)

Cell Ontology: CL:0000625
Papers: scRNA-seq assessment of the human lung, spleen, and esophagus tissue stability after cold preservation. Genome biology 2020 (PMID 31892341) | geneBasis: an iterative approach for unsupervised selection of targeted gene panels from scRNA-seq. Genome biology 2021 (PMID 34872616)
